Organism: Danio rerio
Source: ZFIN single-gene phenotypes, by affected structure or process
Aspect: zebrafish anatomy

Genes whose perturbation gives this phenotype (1):
- cdh6 (cadherin 6): (decreased thickness) WT + MO3-cdh6 ZDB-PUB-110602-10

Phenotype: vagal root
Part of cranial nerve X.
Identifier: ZFA:0007011
Synonyms: rX; vagus root
Parent terms: is a cranial nerve root; part of cranial nerve X
